Organism: Homo sapiens
Source: Enrichr library HuBMAP ASCT plus B augmented w RNAseq Coexpression
Set type: marker genes of a cell type
Resource: https://hubmapconsortium.github.io/ccf-asct-reporter/

Genes (102):
ALOX5AP, AOAH, ARHGAP25, ARHGAP30, ARHGAP9, BIN2, CCL3, CCL4, CCL4L2, CCL5, CCR5, CD2, CD244, CD247, CD300A, CD3D, CD3E, CD40LG, CD48, CD5, CD52, CD53, CD69, CD96, CST7,
CTSW, CXCR3, CYTH4, CYTIP, DOK2, EVI2B, FASLG, FGR, GBP5, GIMAP1, GIMAP4, GIMAP5, GIMAP6, GIMAP7, GMFG, GNLY, GPR171, GPR183, GPR65, GZMA, GZMB, GZMH, GZMK, HCLS1, HCST,
HOPX, ICOS, IFNG, IKZF1, IL10RA, IL16, IL18RAP, IL2RB, IL2RG, ITGAL, JAML, KLRB1, LAPTM5, LCP2, LSP1, LTB, MYO1G, NKG7, P2RY10, PARVG, PIK3R5, PLEK, PRF1, PSTPIP1, PTPRC,
PTPRCAP, PYHIN1, RASAL3, S1PR4, SAMSN1, SASH3, SELL, SELPLG, SH2D1A, SIRPG, SLA, SLAMF1, SLAMF6, SNX20, TAGAP, TBX21, TIGIT, TNFSF8, TRAC, TRAF3IP3, TRAT1, TRBC1, TRBC2, TRDC, TRGC2,
UBASH3A, ZAP70

Gene set: Cd8 T Cell Effector Memory (id:103)
